natural killer cell tolerance induction
Rattus norvegicus, Gene Ontology annotations

Tolerance induction of natural killer cells.

Identifier: GO:0002519
Synonyms: NK cell tolerance induction
Parent terms: is a tolerance induction
Aspect: biological process
Evidence codes: ISO sequence orthology

Genes annotated directly (3):
- RT1-A2 (RT1 class Ia, locus A2): involved in, ISO
- Havcr2 (hepatitis A virus cellular receptor 2): involved in, ISO
- Lgals5 (galectin 5): involved in, ISO
